rno-miR-871-3p
Rattus norvegicus, miRDB v6.0

Method: targets predicted by MirTarget, scored from 50 to 100; a score above 80 is most likely real

Predicted targets, score 80 to 90 (17):
Abcb9, Abhd2, Atg16l1, B4galt6, Cacnb4, Calb1, Celf3, Csn2, Grid2, Idh2, Letm2, Npc1, Rtf1, Stip1, Tmem260, Tp53inp2, Zc3h12a

Predicted targets, score 90 to 100 (5):
- Cul5 (cullin 5)
- Ntng1 (netrin G1)
- Ppp1r1b (protein phosphatase 1, regulatory (inhibitor) subunit 1B)
- Tenm3 (teneurin transmembrane protein 3)
- Ube2g1 (ubiquitin-conjugating enzyme E2G 1)
